Organism: Homo sapiens
Source: GTRD 20.06
Method: at least one ChIP-seq meta-cluster of the factor in the promoter, -1000 to +100 bp from the transcription start site

Bound genes (57):
- AC105219.2
- AP002478.2
- BMS1P17 (BMS1 pseudogene 17)
- BOLA1 (bolA family member 1)
- CBX8 (chromobox 8)
- CDT1 (chromatin licensing and DNA replication factor 1)
- CROCCP2 (CROCC pseudogene 2)
- DCAF4 (DDB1 and CUL4 associated factor 4)
- DDX11L10 (DEAD/H-box helicase 11 like 10 (pseudogene))
- DDX11L5 (DEAD/H-box helicase 11 like 5 (pseudogene))
- DHRS2 (dehydrogenase/reductase 2)
- DHX58 (DExH-box helicase 58)
- EEF1A1 (eukaryotic translation elongation factor 1 alpha 1)
- EEF1D (eukaryotic translation elongation factor 1 delta)
- EHMT2 (euchromatic histone lysine methyltransferase 2)
- ENSG00000186301
- ENSG00000229107
- ENSG00000245662
- ENSG00000249898
- ENSG00000251273
- ENSG00000254010
- FSCN1 (fascin actin-bundling protein 1)
- GNG4 (G protein subunit gamma 4)
- GRID2IP (Grid2 interacting protein)
- GRK1 (G protein-coupled receptor kinase 1)
- H2AC20 (H2A clustered histone 20)
- H2BC21 (H2B clustered histone 21)
- HCFC1R1 (host cell factor C1 regulator 1)
- HSF5 (heat shock transcription factor 5)
- HSPB9 (heat shock protein family B (small) member 9)
- INTS15 (integrator complex subunit 15)
- KAT2A (lysine acetyltransferase 2A)
- LOC124901582 (uncharacterized LOC124901582)
- LRATD2 (LRAT domain containing 2)
- LRWD1 (leucine rich repeats and WD repeat domain containing 1)
- MIR1302-3 (microRNA 1302-3)
- MIR4273 (microRNA 4273)
- MPLKIP (M-phase specific PLK1 interacting protein)
- ORC3 (origin recognition complex subunit 3)
- PDPR (pyruvate dehydrogenase phosphatase regulatory subunit)
- PYCARD (PYD and CARD domain containing)
- RADIL (Rap associating with DIL domain)
- RAPGEF1 (Rap guanine nucleotide exchange factor 1)
- RFWD3 (ring finger and WD repeat domain 3)
- RNA5SP528 (RNA, 5S ribosomal pseudogene 528)
- SLC2A14 (solute carrier family 2 member 14)
- SLC35B2 (solute carrier family 35 member B2)
- SNX16 (sorting nexin 16)
- SSBP3P5 (SSBP3 pseudogene 5)
- STK38L (serine/threonine kinase 38 like)
- SUGCT (succinyl-CoA:glutarate-CoA transferase)
- TERF2 (telomeric repeat binding factor 2)
- THOC6 (THO complex subunit 6)
- TLN1 (talin 1)
- VEZF1 (vascular endothelial zinc finger 1)
- Z95114.4
- ZNF853 (zinc finger protein 853)

Factor: SQSTM1 (sequestosome 1)
